PC(22:6(4Z,7Z,10Z,13Z,16Z,19Z)/22:2(13Z,16Z))
Homo sapiens, Harmonizome dataset HMDB Metabolites of Enzymes

Link: http://www.hmdb.ca/metabolites/HMDB08744
Set type: metabolite
Association: protein-metabolite associations by manual literature curation
Measurement: association by literature curation

Genes (77):
PITPNA, CLC, BDH1, PLA2G6, ARFGAP1, PCYT1A, PLA2G2D, PTDSS1, ABCB4, PLTP, ATP8B3, PLA2G4E, ATP8B4, PLD3, ATP11C, PLA2G4B, LCAT, PLSCR2, PITPNM1, SGMS2, PLSCR3, PLA2G2E, PLSCR4, MOGAT2, PEBP1,
PLD2, CHKA, PLSCR5, ATP8A2, PLA2G4D, ATP11A, PLA2G4A, PLA2G12B, PCTP, PLA2G4F, PEBP4, PLA2G1B, ATP8B1, APOA5, PLA2G10, ATP9A, LYPLA1, PLA2G15, SGMS1, ATP8B2, LRAT, PLA2G2C, PLD4, PITPNM3, CHPT1,
LPCAT2, PLCD3, PLA2G2A, PLA2G12A, ATP10A, PLA2G5, PITPNB, PLSCR1, ATP8A1, ATP11B, PLB1, PLA2G2F, LPCAT1, SCGB1A1, PLD6, PNPLA6, ATP10B, PLA2G4C, PLA2G3, PLD1, PCYT1B, CEPT1, PITPNM2, ATP10D, PEMT,
LPCAT3, LYPLA2
